GO term: regulation of chondrocyte differentiation
Species: Rattus norvegicus
Database: Gene Ontology annotations
Description: Any process that modulates the frequency, rate or extent of chondrocyte differentiation.
Identifier: GO:0032330
Parent terms: is a regulation of cell differentiation; is a regulation of cartilage development
Regulates: regulates chondrocyte differentiation
Child terms with annotated genes: negative regulation of chondrocyte differentiation (25); positive regulation of chondrocyte differentiation (23); regulation of chondrocyte development (5)
Aspect: biological process
Evidence codes: IBA biological aspect of ancestor; IEA electronic annotation; ISO sequence orthology; ISS sequence or structural similarity

Genes annotated directly (5):
- Mdk (midkine): involved in, ISS; IEA; ISO
- Trps1 (transcriptional repressor GATA binding 1): involved in, ISO
- Six2 (SIX homeobox 2): involved in, ISO
- Mboat2 (membrane bound glycerophospholipid O-acyltransferase 2): involved in, ISS; IEA; ISO
- Pthlh (parathyroid hormone-like hormone): involved in, IBA

Genes annotated directly: acts upstream of or within, ISO (7):
Glg1, Hoxd11, Maf, Hoxa11, Lnpk, Ccn2, Shox2

Further genes annotated to more specific terms (44):
- Gli3 (GLI family zinc finger 3)
- Adamts12 (ADAM metallopeptidase with thrombospondin type 1 motif, 12)
- Sox5 (SRY-box transcription factor 5)
- Snai2 (snail family transcriptional repressor 2)
- Rarb (retinoic acid receptor, beta)
- Rarg (retinoic acid receptor, gamma)
- Por (cytochrome p450 oxidoreductase)
- Sox6 (SRY-box transcription factor 6)
- Zbtb16 (zinc finger and BTB domain containing 16)
- Mustn1 (musculoskeletal, embryonic nuclear protein 1)
- Rflnb (refilin B)
- Ctnnb1 (catenin beta 1)
- Fgf18 (fibroblast growth factor 18)
- Mkx (mohawk homeobox)
- Thrb (thyroid hormone receptor beta)
- Gli2 (GLI family zinc finger 2)
- Sox9 (SRY-box transcription factor 9)
- Ltbp3 (latent transforming growth factor beta binding protein 3)
- Pkdcc (protein kinase domain containing, cytoplasmic)
- Ptpn11 (protein tyrosine phosphatase, non-receptor type 11)
- Wnt9a (Wnt family member 9A)
- Bmp6 (bone morphogenetic protein 6)
- Nkx3-2 (NK3 homeobox 2)
- Efemp1 (EGF-like fibulin extracellular matrix protein 1)
- Axin2 (axin 2)
- Tgfbr1 (transforming growth factor, beta receptor 1)
- Ccn4 (cellular communication network factor 4)
- Smad3 (SMAD family member 3)
- Chadl (chondroadherin-like)
- Nr5a2 (nuclear receptor subfamily 5, group A, member 2)
- Pth (parathyroid hormone)
- Adamts7 (ADAM metallopeptidase with thrombospondin type 1 motif, 7)
- Gdf6 (growth differentiation factor 6)
- Rflna (refilin A)
- Ptger1 (prostaglandin E receptor 1)
- Zfp219 (zinc finger protein 219)
- Grem1 (gremlin 1, DAN family BMP antagonist)
- Runx2 (RUNX family transcription factor 2)
- Loxl2 (lysyl oxidase-like 2)
- Prkg2 (protein kinase cGMP-dependent 2)
- Smad7 (SMAD family member 7)
- Bmp4 (bone morphogenetic protein 4)
- Ptger4 (prostaglandin E receptor 4)
- Gdf5 (growth differentiation factor 5)
